Set: PMC6857915 F6
Species: Homo sapiens
Database: Enrichr library PFOCR Pathways 2023
Study: PMC6857915
Set type: genes read from a pathway figure of a published paper
Resource: https://pfocr.wikipathways.org/

Genes (12):
- APC (APC regulator of Wnt signaling pathway)
- BAMBI (BMP and activin membrane bound inhibitor)
- CER1 (cerberus 1, DAN family BMP antagonist)
- INVS (inversin)
- NLK (nemo like kinase)
- NOTUM (notum, palmitoleoyl-protein carboxylesterase)
- RYK (receptor like tyrosine kinase)
- SIAH1 (siah E3 ubiquitin protein ligase 1)
- SMAD4 (SMAD family member 4)
- SOST (sclerostin)
- WIF1 (Wnt inhibitory factor 1)
- ZNRF3 (zinc and ring finger 3)
